Transcription factor: FEV (FEV transcription factor, ETS family member)
Species: Homo sapiens
Database: ChEA3 tissue library, brain
Content: genes co-expressed with the factor in samples of this tissue

Co-expressed genes (300):
SLIT1, NTN1, CPXM2, NTRK2, SPON1, CHPF, SLC17A8, PI16, GRIN2D, TIMP2, SULF2, EFNB3, C1QL1, CD99, DDR1, LRRC3C, SDC3, TTYH3, OR6B3, GATA3, CARD16, RP11-115D7.3, MRC2, FAM74A3, AC015922.5,
PLPPR3, CACNG4, MMP15, AGRN, NLRP1, FOXA1, LRRC4B, NPTX2, HMX3, MLC1, LRRN2, MAGED4B, CELSR2, MAZ, PEA15, PCDHGB6, MEGF8, CADM4, CNIH2, TNXA, COL23A1, EFNA2, NNAT, OBSL1, PLD3,
SCARF2, SELENON, MAGED4, TMEM132A, VSTM2L, GRIK4, PRKCSH, CNTFR, NFE2L1, FAM171A2, FOXA2, SULF1, PLTP, TUBB2A, RP11-302M6.4, SF3A2, FADS2, NKX6-1, LLGL1, B4GALNT4, BMP1, ARHGAP33, FSCN1, CACNA2D2, PLPPR2,
TUBB2B, CELSR1, DPYSL5, OTOR, SBK1, ZNF865, FHL1, LAMB2, SCGB1A1, CD36, CMIP, NCAM1, SIPA1L2, NLGN2, SEMA5B, STRN4, PODXL2, PRRC2A, SAMD10, C4B, APC2, PTPRS, RGMA, TESK1, GPC1,
LYPD1, SCAF1, DCHS1, PLXNB2, TUBB3, CELF3, BCAN, TRAV8-2, SLC6A4, EFCC1, ATXN2L, DMPK, TTYH1, IGFBP5, SEMA6C, CLIP2, ADAMTS15, BASP1, ARHGDIA, CAMSAP3, TNPO2, IGFBP2, DAG1, IGLON5, ATP6AP1,
PRR36, ITIH5, RP11-1070B7.2, GPR45, OLFML2A, DRC1, MTSS2, VAT1, GRAMD1A, CFC1, BAG6, SDK1, PXDC1, UBA1, NUCB1, PLXNB1, TNRC18, DPYSL3, GNB2, CACNG7, JUND, PKN1, SCRIB, GPSM1, LY6H,
CENPVL3, LMX1B, SORCS2, ZMIZ1, GOLM1, WNK2, ALCAM, IRF2BP1, DCLK2, SEPTIN3, CRISPLD1, CLPTM1, TACR1, C1QTNF5, MAP6, SHC2, CACNA1H, PIK3R2, TRH, RAC3, EFEMP2, SLC9A3, PCSK1N, PSAP, NEO1,
TSPAN11, GDI1, EMC10, PACS1, FZR1, RP11-434H6.2, PALM, GNAI2, CRYBA2, TFF3, ZNF853, FOXJ1, LMTK3, DBN1, ANTXR1, KRT83, PCDHGA3, GRIK5, PRR12, FIBIN, ABCA3, SLC6A9, TLCD3B, KIF21B, CTD-2575K13.6,
NES, ACTRT3, RAB11B, DGCR2, PLEC, ADGRG1, CRB2, FBRS, VANGL2, NKX2-2, C1QL4, BSG, DHX58, ADAMTSL1, CFC1B, ATN1, SLC38A10, GNG2, AC007325.4, CTXN1, RP11-589C21.1, RP11-736N17.11, RAI1, VEGFB, AKT1,
TMEM259, COL18A1, CRMP1, FAM219A, NKX1-1, KDM6B, GALNT2, KIF1A, PHF1, U2AF2, RTP5, VIM, GAL3ST3, L1CAM, PLXNA1, RUSF1, NYAP1, ZYX, FNDC1, SREBF2, TMEM63B, EDNRB, ZBTB12, ST8SIA2, AEBP1,
IGSF3, GNAS, SGTA, MGAT4B, TSSK5P, S100Z, P4HB, PCDHGC3, OLFML2B, CRIP2, LAMP1, CBARP, GNB1, AP2B1, NACAD, CHERP, WASH7P, NSMF, H1-10, LORICRIN, ZNF358, DLG5, MGRN1, XXBAC-B33L19.10, GPRIN1,
MDFI, MVB12B, GANAB, PTPRF, PRAF2, RGMB, INA, AKAP8L, SEC61A1, SHISA5, TMSB10, EVI5L, EGLN3, SCAP, H1-0, EEF2, IFT140, PCDHA2, ARL8A, WDR6, CSPG5, DVL3, WIZ, CALR, AC234582.1
